Compound: (RS)-ROSCOVITINE
Species: Homo sapiens
Database: DGIdb

Targets (13):
- CDK9 (cyclin dependent kinase 9): DTC
- CLK2 (CDC like kinase 2): DTC
- CLK4 (CDC like kinase 4): DTC
- CSNK1D (casein kinase 1 delta): DTC
- CDK5 (cyclin dependent kinase 5): DTC
- HIPK4 (homeodomain interacting protein kinase 4): DTC
- CSNK1G1 (casein kinase 1 gamma 1): DTC
- CDK7 (cyclin dependent kinase 7): DTC
- SRPK1 (SRSF protein kinase 1): DTC
- CDK2 (cyclin dependent kinase 2): DTC
- CSNK1G2 (casein kinase 1 gamma 2): DTC
- DYRK1A (dual specificity tyrosine phosphorylation regulated kinase 1A): DTC
- CDK1 (cyclin dependent kinase 1): DTC
